Phenotype: abnormal hippocampus physiology
Species: Rattus norvegicus
Database: Rat Genome Database, Mammalian Phenotype annotations
Description: any functional anomaly related to processes in the deep lying structure of the cerebrum involved with memory storage and spatial navigation
Identifier: MP:0012006
Parent terms: is a abnormal brain physiology

Genes whose perturbation gives this phenotype (1):
- Fmr1 (fragile X messenger ribonucleoprotein 1): PMID:36536454
